Organism: Homo sapiens
Source: Harmonizome dataset Rummagene Transcription Factor Associations 2026
Set type: transcription factor
Association: gene-transcription factor associations from automated text-mining of biomedical literature
Measurement: association by text-mining

Genes (37):
FH, TP63, CHMP6, ACSL3, ENPP2, TMBIM4, SLC16A1, LAMP2, JUN, CBS, CHMP5, ZFP36, ISCU, PROM2, NF2, CDKN1A, CD44, HCAR1, CA9, CAV1, FTL, DAZAP1, NR4A1, CISD2, SESN2,
PLIN2, PML, PIR, MTOR, GCH1, BMAL1, NFS1, OTUB1, PRDX6, RRM2, BRD4, AIFM2

Gene list: PMC12014030-medi-104-e42146-s001.pdf-0-STAT3_STAT3
Study: PMC12014030
